Disease: neuropathy
Species: Rattus norvegicus
Database: Alliance of Genome Resources disease annotations
Description: A nervous system disease that is located in nerves or nerve cells.
Identifier: DOID:870
Synonyms: peripheral neuropathy
Parent terms: is a peripheral nervous system disease
Child terms with annotated genes: hereditary sensory and autonomic neuropathy (21); autosomal recessive congenital indifference to pain (1); small fiber neuropathy (2); early-childhood-onset neurodegeneration with retinitis pigmentosa, sensorineural hearing loss, and demyelinating peripheral neuropathy (1); agenesis of the corpus callosum with peripheral neuropathy (1); familial episodic pain syndrome (3); mononeuropathy (148); neuritis (176); motor peripheral neuropathy (238); sensory peripheral neuropathy (7); inflammatory and toxic neuropathy (9); brachial plexus neuropathy (1); neuromuscular disease (1056); cranial nerve disease (308); axonal neuropathy (10); Familial Visceral Neuropathy (1); erythromelalgia (1); diabetic neuropathy (70)
Further genes annotated only to more specific terms: 1468
Evidence codes: IEA electronic annotation; IEP expression pattern; IMP mutant phenotype

Associated genes (18):
- Ccl2 (C-C motif chemokine ligand 2): marker, IEP PMID:15041200
- Cdk5 (cyclin-dependent kinase 5): implicated, IMP PMID:24659417
- Ctnnb1 (catenin beta 1): implicated via orthology, IEA based on arm (Dme)
- Ctss (cathepsin S): implicated via orthology, IEA based on CTSS (Hsa)
- Ep300 (EP300 lysine acetyltransferase): implicated, IMP PMID:23176208 | marker, IEP PMID:23176208
- Grin1 (glutamate ionotropic receptor NMDA type subunit 1): marker, IEP PMID:24659417
- Grin2a (glutamate ionotropic receptor NMDA type subunit 2A): marker, IEP PMID:24659417
- Grin2b (glutamate ionotropic receptor NMDA type subunit 2B): marker, IEP PMID:24659417
- Jup (junction plakoglobin): implicated via orthology, IEA based on arm (Dme)
- Med24 (mediator complex subunit 24): implicated via orthology, IEA based on med24 (Dre)
- Nemf (nuclear export mediator factor): implicated via orthology, IEA based on Nemf (Mmu)
- Nrg1 (neuregulin 1): marker, IEP PMID:24530887
- Slc25a46 (solute carrier family 25, member 46): implicated via orthology, IEA based on Slc25A46b (Dme)
- Stmn2 (stathmin 2): implicated via orthology, IEA based on Stmn2 (Mmu)
- Tnf (tumor necrosis factor): marker via orthology, IEA based on TNF (Hsa) | implicated, IMP PMID:9514564
- Trpv4 (transient receptor potential cation channel, subfamily V, member 4): implicated via orthology, IEA based on TRPV4 (Hsa)
- Tubb3 (tubulin, beta 3 class III): implicated via orthology, IEA based on TUBB3 (Hsa)
- Yars1 (tyrosyl-tRNA synthetase 1): implicated via orthology, IEA based on TYS1 (Sce)
